# Marshall syndrome

Organism: Homo sapiens
Source: GenCC gene-disease validity submissions

Genes (1):
- COL11A1 (collagen type XI alpha 1 chain): strong (autosomal dominant, Genomics England PanelApp) PMID:10573014 PMID:20513134; strong (autosomal recessive, Genomics England PanelApp) PMID:10573014 PMID:20513134; strong (autosomal dominant, Labcorp Genetics (formerly Invitae)) PMID:20513134 PMID:25240749; supportive (autosomal dominant, Orphanet); 1 more

Identifier: MONDO:0007949
